Organism: Mus musculus
Source: Alliance of Genome Resources curated wild-type expression
Aspect: anatomical structure

Genes expressed here (9):
- Cyp26a1 (cytochrome P450, family 26, subfamily a, polypeptide 1): (TS20, RNA in situ) PMID:10354487
- Gata2 (GATA binding protein 2): (TS23, immunohistochemistry) PMID:20652952; (TS22, RNA in situ) PMID:20652952; 3 more
- Gfi1 (growth factor independent 1 transcription repressor): (TS25, knock-in reporter) PMID:31077553; (TS23, knock-in reporter) PMID:31077553; 3 more
- Hmx2 (H6 homeobox 2): (TS26, knock-in reporter) PMID:11748138
- Hmx3 (H6 homeobox 3): (TS21, knock-in reporter) PMID:9435283
- Lhx3 (LIM homeobox protein 3): (TS22, immunohistochemistry) PMID:31077553
- Mir183 (microRNA 183): (TS26, RNA in situ) PMID:21360794
- Myo6 (myosin VI): (TS22, immunohistochemistry) PMID:31077553
- Zbtb11 (zinc finger and BTB domain containing 11): (TS21, RNA in situ) PMID:15031101

Structure: superior semicircular canal epithelium
Identifier: EMAPA:17301
Parent terms: is a semicircular canal epithelium; part of superior semicircular canal
